cytosine transport
Saccharomyces cerevisiae S288C, Gene Ontology annotations

The directed movement of cytosine, 4-amino-2-hydroxypyrimidine, into, out of or within a cell, or between cells, by means of some agent such as a transporter or pore.

Identifier: GO:0015856
Synonyms: cytosine transmembrane transport
Parent terms: is a pyrimidine nucleobase transport
Aspect: biological process
Evidence codes: IBA biological aspect of ancestor; IDA direct assay; IEA electronic annotation; IMP mutant phenotype

Genes annotated directly (3):
- FCY2 (purine-cytosine permease): involved in, IDA PMID:9092500; IBA; IEA
- FCY21 (purine-cytosine permease): involved in, IMP PMID:16845689; IBA; IEA
- FCY22 (purine-cytosine permease): involved in, IMP PMID:16845689; IBA; IEA
